Organism: Homo sapiens
Source: Enrichr library Orphanet Augmented 2021
Set type: genes associated with a disease
Resource: http://www.orphadata.org/

Genes (101):
ABCC3, ACTN1, ADAMTSL4, ADM, ADORA2B, AGTRAP, ALDH3B1, ANPEP, ANXA1, ANXA2, ANXA3, APLP2, ARAP3, ARHGEF40, BLVRB, BST1, CATSPER1, CDA, CEBPB, CEBPD, CHST13, CLTCL1, CORO1C, CRTAP, CST3,
CSTA, CTBP2, CUEDC1, CYFIP1, DAB2, DOCK5, DYSF, ERLIN1, FBN2, FCHO2, FNDC3B, FOLR3, FUCA2, GRN, HAL, HHEX, HLX, HMOX1, HOMER3, IFNGR2, IGF2BP2, IL13RA1, IL18, IMPA2, ITGA5,
ITGB5, JDP2, KIF13A, KLF4, KRT23, LATS2, LPCAT2, LTBR, MYOF, NDST1, NECTIN2, NFE2, NPC2, P2RY2, PCTP, PDGFC, PLA2G4A, PLAUR, PLOD1, PROSER2, PTGS2, PTPN12, PYGL, RAB31, RAB32,
RXRA, S100A11, SGMS2, SIRPA, SIRPB2, SLC16A5, SLC22A4, SRXN1, ST3GAL4, STEAP3, TALDO1, TBC1D2, TGFBI, THBD, TIMP1, TKT, TNFAIP2, TNFRSF10C, TNFRSF1A, TRPV4, VAMP3, VCL, WDFY3, WLS, YBX3,
ZNF185

Gene list: Glycogen storage disease due to liver glycogen phosphorylase deficiency ORPHA:369
